autosomal dominant nonsyndromic deafness 23
Drosophila melanogaster, Alliance of Genome Resources disease annotations

An autosomal dominant nonsyndromic deafness that is characterized by prelingual onset with high frequency progressive hearing loss and has material basis in mutation in the SIX1 gene on chromosome 14q23.

Identifier: DOID:0110553
Synonyms: autosomal dominant deafness 23; AUTOSOMAL DOMINANT NONSYNDROMIC HEARING LOSS 23; deafness, autosomal dominant nonsyndromic sensorineural 23; DFNA23
Parent terms: is a autosomal dominant nonsyndromic deafness
Evidence codes: IEA electronic annotation

Associated genes (1):
- so (sine oculis): implicated via orthology, IEA based on SIX1 (Hsa)
